# wnt10b

Organism: Homo sapiens
Source: Harmonizome dataset GeneRIF Biological Term Annotations
Set type: biological term
Association: gene-biological term associations from literature-supported statements describing functions of genes
Measurement: association by literature curation

wingless-type MMTV integration site family, member 10B. The WNT gene family consists of structurally related genes which encode secreted signaling proteins. These proteins have been implicated in oncogenesis and in several developmental processes, including regulation of cell fate and patterning during embryogenesis. This gene is a member of the WNT gene family. It may be involved in breast cancer, and its protein signaling is likely a molecular switch that governs adipogenesis. This protein is 96% identical to the mouse Wnt10b protein at the amino acid level. This gene is clustered with another family member, WNT1, in the chromosome 12q13 region. [provided by RefSeq, Jul 2008] (NCBI Entrez Gene Database, 7480)

Genes (5):
BMP6, WNT10B, MIR148A, EPAS1, SOST
